EEC syndrome
Homo sapiens, Orphanet rare diseases and associated genes

EEC syndrome is a genetic developmental disorder characterized by ectrodactyly, ectodermal dysplasia, and orofacial clefts (cleft lip/palate).

Identifier: ORPHA:1896
Parent terms: is a Ectrodactyly with and without other manifestations; is a EEC syndrome and related disorders; is a Syndrome or malformation associated with head and neck malformations; is a Syndromic renal or urinary tract malformation; is a Rare genetic disorder with corneal involvement as a major feature; is a Genetic syndrome or malformation associated with head and neck malformations; is a Rare disorder with corneal involvement as a major feature

Associated genes (1):
- TP63 (tumor protein p63): disease-causing germline mutation(s), PMID:21959367 PMID:24734328
